Organism: Xenopus laevis
Source: Alliance of Genome Resources disease annotations
Evidence codes: IEA electronic annotation

Associated genes (2):
- abca12.L (ATP binding cassette subfamily A member 12 L homeolog): implicated via orthology, IEA based on ABCA12 (Hsa)
- abca12.S (ATP binding cassette subfamily A member 12 S homeolog): implicated via orthology, IEA based on ABCA12 (Hsa)

Disease: autosomal recessive congenital ichthyosis 4B
An autosomal recessive congenital ichthyosis characterized by severe neonatal ichthyosis with bilateral ectropion and eclabium, flattened and rudimentary nose and ears, constricting bands around the extremities and frequently lethality during infancy that has material basis in homozygous or compound heterozygous mutation in the ABCA12 gene on chromosome 2q35.
Identifier: DOID:0060713
Synonyms: ARCI4B; congenital ichthyosis, autosomal recessive 4B (harlequin); harlequin baby syndrome; harlequin fetus; harlequin ichthyoses; harlequin ichthyosis
Parent terms: is a autosomal recessive congenital ichthyosis
